DYRK1A (dual specificity tyrosine phosphorylation regulated kinase 1A)
Homo sapiens, KEA3, GTEx.coexp library

Content: genes co-expressed with the kinase across GTEx samples

Co-expressed genes (300):
ABCF1, ACTN2, ACVR2B-AS1, ADCY9, AFF1, AGL, ALKBH8, ALPK3, AMOTL1, ANKRD23, ANO5, AP4E1, ARID1B, ARIH1, ARIH2, ART3, ASB12, ASB2, ASB5, ASH1L, ATE1, ATL2, AXIN2, BLTP3A, BOD1,
BRD10, C1orf21, CACNA2D1, CACNG1, CACNG6, CAND2, CAP2, CAPN7, CASP8AP2, CAV3, CBLL1, CDC37L1, CEP350, CEP68, CFAP61, CFL2, CHCHD3, CKM, CLIC5, CLIP1, CLIP4, CLOCK, CLTCL1, CMYA5, CNBP,
CNOT4, CNST, COQ7, CORO6, CREBBP, CSDE1, CUL4A, CUL5, DCAF5, DCAF6, DCAF8, DDX19A, DEPTOR, DHX36, DNAJB5, DNAJB6, DPP8, DUSP13B, E2F6, ECPAS, EGLN1, ENO3, EP300, EPC1, EPC2,
ERCC6L2, ESCO1, EYA4, FAF1, FBXO11, FEM1A, FEM1B, FHL1, FHL3, FILIP1, FLII, FOXJ2, FOXJ3, FOXN3, FXR1, FYCO1, FYTTD1, GCFC2, GOLGA4, GPATCH8, GPD1L, HECTD1, HELQ, HERC1, HIF1AN,
HIPK3, HMGN3-AS1, HSF2, HUWE1, ICE1, INO80, IP6K3, JMY, JPH1, KANSL2, KANSL3, KAT6B, KAT7, KCNA7, KDM3B, KIF13A, KLHL24, KLHL30, KLHL40, KLHL41, KMT2C, KPNA1, KPNA3, KPNA4, KPNA6,
KRIT1, KRR1, KTN1, LMOD3, LRRC2, LRRC47, LSM14A, MAP3K20, MAP3K20-AS1, MAP4K3, MAST2, MCM3AP, MCPH1, MED13, MED21, MEF2A, MEF2D, MITF, MTREX, MYO18B, MYO9A, MYOZ1, MYPN, N4BP2L2, NAA30,
NACA, NAF1, NEK9, NEXN, NFATC3, NFE2L1, NFIC, NFX1, NHLRC2, NIPBL, NIPSNAP2, NR2C2, NRAP, OBSCN, OPTN, OTUD4, PCMTD1, PCNT, PDE4D, PDLIM3, PDLIM5, PFKM, PGPEP1L, PHF20, PHKB,
PHTF2, PIBF1, PLAA, POLR3E, POPDC1, POPDC1-AS1, PPM1A, PPP1R2, PPP2R3A, PPP3CC, PPP6R3, PPTC7, PRKAA2, PRKAR2A, PRKRA, PROB1, PRPF40B, PRUNE1, PSME4, PTGES3L, PUM1, PYGM, PYGO1, RAB12, RAD23A,
RAF1, RAPSN, RASA4, RBM24, RBM41, RC3H2, RCOR3, RERE, REV1, RICTOR, RIF1, RPRD2, RRN3, RRP15, RSRC2, RTF1, RYR1, SCAF8, SESN1, SETD2, SETD3, SGCA, SH3BGR, SHPRH, SLAIN2,
SLC25A12, SLC2A4, SMAD4, SMG1, SMTNL2, SMYD4, SNX13, SON, SP4, SSPN, STAC3, STRN3, STX17, STYXL2, SVIL, SYNC, SYNE2, SYNPO2, SYPL2, TACC2, TAF3, TAF7, TBX1, THRAP3, TMEM233,
TMEM38B, TMOD1, TNNI2, TRDN, TRIM54, TRIM72, TSTD2, TTC33, TTF1, TTN, TUT4, TXLNB, UBE3A, UBR1, UBR3, UPF2, USF3, USO1, USP13, USP19, USP24, USP25, USP28, USP34, USP38,
USP47, USP9X, UTP11, VEZF1, VEZT, WBP4, WHAMM, WWP1, YAF2, YBX3, ZBTB43, ZBTB44, ZC3H6, ZCWPW2, ZNF106, ZNF134, ZNF17, ZNF197, ZNF407, ZNF41, ZNF507, ZNF774, ZNG1B, ZRANB1, ZYG11B
